Organism: Homo sapiens
Source: Gene Ontology annotations
Aspect: molecular function
Evidence codes: IBA biological aspect of ancestor; IDA direct assay; IEA electronic annotation

Genes annotated directly (1):
- OPRL1: enables, IDA PMID:10571060; IDA PMID:12568343; IEA; IBA

GO term: nociceptin receptor activity
Combining with the peptide nociceptin, and transmitting the signal across the membrane by activating an associated G-protein.
Identifier: GO:0001626
Synonyms: nociceptin/orphanin-FQ receptor activity; OFQ receptor activity; ORPH receptor; orphanin-FQ receptor activity
Parent terms: is a G protein-coupled opioid receptor activity; is a G protein-coupled peptide receptor activity
